GO term: oleate transmembrane transporter activity
Species: Sus scrofa
Database: Gene Ontology annotations
Description: Enables the transfer of oleate from one side of a membrane to the other.
Identifier: GO:1901480
Parent terms: is a long-chain fatty acid transmembrane transporter activity
Aspect: molecular function
Evidence codes: IEA electronic annotation

Genes annotated directly (1):
- MFSD2A (MFSD2 lysolipid transporter A, lysophospholipid): enables, IEA
